DOHH-2
Homo sapiens, Harmonizome dataset Klijn et al., Nat. Biotechnol., 2015 Cell Line Gene Expression Profiles

Set type: cell line
Association: gene-cell line associations by differential expression of gene across cell lines
Measurement: gene expression by RNA-seq

High expression (1643):
GNA13 ELL3 EXOC1 LOC100289561 DPH6-DT LOC100128164 CEP135 WDR76 PTPN18 MDS2 BLOC1S6 GGA2 RAPGEF5 OMA1 DEF8 FAM186B SNORD58B CDCA7 LINC01134 GTF2IRD2P1 CAMK2D IMP4 PARN ABRAXAS1 MIR4707
ZCCHC10 PMPCB TBC1D1 EIF4B RNGTT SNHG5 LOC100289495 RPS10-NUDT3 CBR4 SNAI3-AS1 RABGAP1L ZFAND4 RPL6 LINC00471 DYM UIMC1 MED28 KLHDC1 PVRIG DUSP19 FAM76A MEGF11 TRANK1 PPM1E HELQ
TSC1 RAD17 HAUS4 LTA4H LOC100506551 PPP2R3B GNG7 AP3B1 RPS10 DDX50 STX7 APPL1 RPL27A ZNF658 EPM2A CAMLG MDM4 EAF2 TMEM131L ZNF581 QRSL1 GIT2 DCK TFDP2 PPM1K
FAM76B SMIM14 CATSPER2P1 RPL3 FOXO1 KCTD18 ABHD17B PRKAR2A-AS1 PRKAR2B ASB14 CASTOR3P TMEM243 ZRANB3 FBXW8 SPRING1 S1PR2 VCPIP1 LOC285819 FAM241A PRDM2 RPL17 PRDM10 SLC30A4 EBLN3P PUS10
SNHG19 GCSAM CCDC122 DBIL5P ACRBP REL SLC43A2 ZNF277 MTMR12 RPS18 PRDM15 MAP3K20 NLRC3 ITGB3BP PLEKHF2 TMED8 LOC441242 SLC35D1 MIR600 CDC40 ELK4 DPH5 HLA-DOB CENPH LOC100630923
MBD4 EIF3L TANK ASB13 BACH2 LOC100506379 CASP2 ZNF92 RAD51B DANCR LSM10 SNORD65 MPPE1 MEF2A RFTN1 GTF2H2C HASPIN PTEN ZNF487 RPL10A FBXO30 STAG3 SCARNA15 TBC1D4 PPIL3
DENND4A CCDC171 RSRC1 TAS2R19 SLC25A40 MAP3K20-AS1 PPP1CC BLOC1S5 LOC400099 MIR590 PXK MRPS27 ETAA1 EXOG ELF1 TERF2 INIP C14orf93 EIF3F TBC1D10C RPS15A E2F5 WEE1 BCAS4 POLH
SCAF4 RTN4IP1 C10orf143 SGPP1 CCDC117 ALG6 COMMD8 DEPDC5 CD37 SNORA71E RPL17-C18orf32 LOC100507599 RNASEH2B HMGN2P46 MYBPC2 PHF3 FAM107B MFHAS1 MYO9A GTSE1-DT CCDC74A RNF144B PMS2 GNAL C16orf95
UVRAG METAP2 PELI1 HMG20A UBE2G1 BPNT1 IGBP1 CCNG1 HNRNPH3 CARF HMCES EDEM1 P2RX5 NDC1 BCL7A VMA22 DLEU2L C1orf220 USP46-DT CCNG2 MARF1 MRPS18C CEP19 MCUB LIAS
IQCB1 CHLSN RPL26 ZBTB14 KBTBD8 C9orf43 STAT5B SMAD1 KCNMB4 RAB3GAP1 ZNF318 ZNF596 UCP2 TASOR2 TBC1D12 CCDC126 RPL13A LOC100288842 STARD7 COX15 TASOR SWAP70 ATM GNB5 MSL2
LINC03124 RPL15 MND1 SAMTOR NCOA3 TNFRSF13C SOS1-IT1 TMEM38A CENPC SNORD118 PNPLA8 APLF CIPC STRBP ANKRD44 ATP10D ZSCAN29 ING3 RPL5 CRLF3 DRC10 PAG1 USP53 QTMAN MTMR14
CCT6A3P EEF1B2 MKLN1-AS SMDT1 NADK2 LACC1 AKNA RPS23 PLCL2 SYNRG CREB1 ZHX2 ARLN KLLN RPL7A SEC24B-AS1 THAP2 TIFA MIR630 IL10RB-DT UBE3D SETDB2 MIR600HG RHOBTB2 SMIM20
CNOT2 DCAF17 MIR3153 PCLAF SMARCB1 FLJ37201 CDK13 N4BP3 CLHC1 SNORA5A JAZF1 BCL6 TSGA13 MLH1 PTBP2 METTL15 STK17B PRPSAP2 ZNF207 MBLAC2 BTNL9 RB1 LPAR5 CTPS2 FBXO16
VHL COX18 ZC3H6 ARHGAP19 PIK3AP1 PAIP2 MIR632 TAF5 TAF1A-AS1 KICS2 LOC390937 SEPSECS SARNP RASGRP3 LOC100505932 PPP3CC HS2ST1 CEPT1 CETN3 ATP6AP1L MGC15705 GNRHR NEK9 ZKSCAN4 RMND5B
CNNM3-DT RPL31 RAPGEF6 RPL34 TNKS LOC100507557 KCTD7 SPACDR POT1 MOB1A NRL HSD17B6 RCBTB1 SEL1L3 TRA2A HDIP1 ABI1 CXCR5 RPL22 LOC100289098 EIF2AK3 SNAP23 ZCCHC7 DDX39A SNORD67
CCDC28A FAABTP QARS SIMC1 NEIL1 DRAM2 LOC100505716 SPMIP4 RPS8 SLC2A5 ZFP1 LOC100272217 PRKRIP1 LOC285074 BMS1P20 SSBP2 ZNF619 IL10RB SLC60A1 RPL18 RFC1 SLC12A2-DT RBMX PRKACB ZNF18
ZNF624 HECA SYNE1 DCAF12 GMPR2 TRAPPC2 MFNG MEIG1 ETS1 NUDT7 SH3TC1 ALDH5A1 METTL2B ZNF430 MEF2B RRM2B CPSF3 USP34 TBCC BORCS8-MEF2B CYB5R4 LOC100507460 DMC1 MCMDC2 GAB1
RALGPS2 SYNE2 RPS28 MIR4720 RPL11 SNRNP48 LINC01560 LINC01144 IFNAR1 SENP8 SNHG3 ANKRD26 SEPSECS-DT LRRK1 RSBN1L SNORA32 MIR3651 BLMH ARL14EP HPS4 BCDIN3D-AS1 CD72 NKAPD1 EIF3E ZNF273
CNOT6L RSL24D1 TRIM4 KIAA0040 CCT6B HELLS IKZF5 ZNF101 DNAJC14 CNTRL ATXN10 CCNDBP1 AKAP13 RMI2 MED18 LOC100287015 SNORA7A PIN4P1 ARHGAP19-SLIT1 UQCRH DCP2 CSNK2A2 LINC01521 STK16 E2F2
MT-TA NPIPB11 PMS2P4 CCNB1IP1 ACADM LOC100506548 MIR3654 YEATS4 LOC374443 MIR1279 MIR3198-2 SMG1P7 CD22 AKIRIN2 RRP7A MIR4658 AMFR FAIM SNORD69 ZNF800 TMEM131 GLCCI1 EFCAB12 SNORA84 STARD7-AS1
RBM5-AS1 FMO4 HMGB1 STAC3 INCA1 SLC25A5-AS1 TMEM170B LINC-PINT THG1L PPA1 PARP1 AASDH KCNN3 IRAK1BP1 NAP1L1 RBM6 KRCC1 LUZP6 CTCF MTPN ABCA15P CLPX CLEC2D TAPT1 INKA1
SSH2 LOC100130219 SLX4 LOC100507002 AGO4 GRIP1 RPS14 RMDN1 C8orf44 C11orf65 CYFIP2 ZBTB3 JMJD1C LOC100508329 CEBPZOS BICRAL MIR922 MRPS33 SETX UBAC2-AS1 ITGAL IDH1-AS1 SNORA57 NLK TBC1D5
SLC25A38 CRADD ZBTB25 LPP-AS2 FCHSD2 TAS2R68P SNORA59A SNORD42B IMPDH2 CD27 SNORD58C WRAP53 CDK14 SELENOO CHAMP1 ACSF3 SYF2 CLDN20 BRWD1 SNORD102 MT-TQ ARHGEF6 RFX7 ACYP2 KLRG1
PPP2R5C PDCD4-AS1 LAPTM5 LOC100132352 IFNAR2 USP45 RPS9 SIRPB2 ALPK1 NIPSNAP3B GDF9 FUT2BP LOC100129216 BCL2 MRPL45P2 LOC100508408 NUDCD2 SERINC4 LINC01530 NOA1 CIMIP7 RPS5 ZNF286B KHDC1 RPL23AP53
WDR41 PARP11 KCNRG KANK3 WWOX TCEANC2 APH1B ATG10 MIR3917 MARCHF1 MTRF1 SNORA5B HDAC1 MBD2 PARP16 TP53 REM2 EPM2AIP1 EIF4A2 RPS25 EIF2S3 SAMD13 RMND5A DOK3 ANP32A-IT1
SNHG4 RBM26-AS1 ADCK2 MIR4461 INPP5B LOC100505870 IRAK4 LOC256880 SLC41A1 FAM87B ZSCAN16-AS1 WDPCP KLHDC4 SNORD60 METTL21A NPM1 LRBA PRPF39 FBXO48 MTF2 SLC35E3 COMMD10 FAM167A LRRC34 SNORA60
LINC00324 PLEKHA8 TAS2R5 PMS2P2 ZNF713 SLC71A3P PROX2 UBE2D2 RPL13AP5 LAMTOR4 S100PBP RPL24 MRM2 POU2F2 ORC6 MMS22L NACA2 SERF2-C15ORF63 LOC100506713 TENT2 SNORA26 R3HCC1L DNMBP-AS1 NUMB CHURC1
SLC15A2 SNORD12C CCNI SNORA5C SRP14-DT RAP1GDS1 MT-TI BPHL PARP8 EIF1B-AS1 MIR1244-1 SMG1P2 MIR1244-2 ORAI2 CCDC88A GNAZ RAB30 ABCB7 LOC729088 IAH1 IGIP USP2 SLIRP-OT1 RPS27 TYW1B
RPA3 TLR9 GTPBP10 DENND6A NEK4 SHLD1 STIM2 RPL37A PPP6C SNORA50A FRY RC3H1 FAHD2B ATP23 SYPL1 LETMD1 PTOV1-AS1 ZEB1-AS1 HCG27 KLHL12 KDM7A HAUS1 DNMBP TAPT1-AS1 CNST
TRPM7 CRAMP1 AGTPBP1 DCLRE1C HMGN2 CLK4 TFIP11 WASF1 MIR641 USP46 TSGA10 RUMY1 H3-3A LAMB2P1 C2orf68 RPS7 SERPINB9 DGUOK UHRF2 MYADML2 TOP2B MRPL48 PM20D2 PTCD2 ARHGEF18
LINC00910 PCNP ELP6 ARID4A ANK3 EPS15 SLC25A27 DARS1 HINT1 RPS3A LINC00938 NFKBID ANKRD13A SENP1 ARL2BP LOC643770 EIF2A IFT57 SNORA41 MGC16142 FZD3 TSC22D4 FAM220A SNHG7 RPS20
ZFP69 ELAPOR2 RPS15AP10 ZNF33A SCIMP OIP5-AS1 ZNF680 CRYGS DHRS12 RINL STK4 ANAPC1 BPTF C1orf54 KBTBD3 NFATC4 ASF1A HLA-DMB WAPL LOC728323 RNFT2 KLHL24 TNKS2 INTS2 PHF6
RPA1 RAB33B RAD9B EML6 RPS16 MKNK2 LRRIQ3 LRRC37BP1 SYNC LCK DLEU1 LOC643072 NIN SNORA66 RPS13 MKLN1 LOC100506753 POLR2D FGD6 SCARNA9 CD27-AS1 RPS6 RBM12B-AS1 TATDN3 TSPYL2
ANP32B NFKB1 SMIM30 LOC100652897 SLC7A7 CBLL1 AP1AR SNX30 CFAP70 GDI2 NACA4P C3orf49 SNORD24 PFN4 CS SMIM45 DDX6 FBXO38 ATP8A1 CBX3P2 LOC100506302 POLD4 SMAD5-AS1 UTP3 PDS5A
ZNF763 RUMY2 ZNF236 PRPF38B TAF1D LOC100506023 INTS6-AS1 BNIP2 SNHG8 SNORA48 PHF14 RIC1 DET1 ZNF184 ZKSCAN3 ZFP69B TTC33 LSM11 SNHG29 TMEM107 FHIT APIP POLR3GL RPS3 PSPH
CCDC66 PKIG SENP7 PLCG2 PKDREJ C6orf163 RPS24 ZC3H8 LOC440600 MED23 EID2B SLC6A16 MTRFR ACAP1 WIPI2 SPHAR PMS2P3 BTBD18 SRRD SEMA3F-AS1 TCAIM TRAPPC6A MSH6 PPM1A RPL9
MTHFR ZNF638-IT1 LOC100130950 SDHAF4 LOC100294145 ETFBKMT UGP2 IFI16 MOB1B KLF12 SNORD19 SNORD28 EEF2 KDM2B RBBP4 CD79A SRSF3 SHMT2 SKAP2 LOC100134091 MOB3A SNORD38B RBM38 WIPF1 DNASE1
FBXO15 DLG2 C2orf42 RNF34 GCHFR BMF SH2D3C ARHGEF7 SNORA23 PHKB GAS5 DRC3 ERICH1 LOC100507306 LSM8 TRIM59 RPLP0 OARD1 LOC100506458 IKZF2 CHIC2 SNORA9 ZC3H12B CUL3 MPLKIP
RPL39 SNORD59B THAP9 GANC ZNF117 FAM120A2P CCDC69 RPL23 SLC25A53 WDR88 LAT2 NPPA-AS1 TMEM64 LINC02901 PPP1R8 PPM1N WRN PGM5P2 EZH2 ITPR2 CEP41 TDP1 FAM3C SNORA27 FMC1
PTPRCAP ZNF518A SYVN1 DKFZP586I1420 CSKMT LAMTOR5 TBC1D22A SCARNA16 FBXL4 SMAD5 GEMIN2 NUP42 SHOC2 CHKB-DT CYB561A3 LOC202181 RTCA-AS1 FGGY CHRAC1 RAD52 NHLRC4 DNAI7 TMA16 NECAP2 RBM45
PTMA LRRC37B MIR106B CARD8 VIPAS39 BPGM GSTZ1 MIR4315-1 SLC25A6 LDAF1 UBE2J1 MAP4K2 MTRNR2L8 PTDSS1 CCM2 SOS1 DBF4 CFAP418 HMGN1 ANKLE1 KMT2E-AS1 RNY5 SNORD48 CBX3 PLCXD1
RPL27 SESN1 MIR3653 NUP43 DAAM1 DMXL1 HNRNPA1 NXPE3 SNORD125 CEP128 SNORA17A LOC100506985 SNAI3 PMS2CL MIR4680 EYS TUBA8 MTO1 SNORD58A ZBED5-AS1 CAPZA1 CIAO3 MFAP1 CLASP2 LPXN
BRAF RBM5 KCTD6 FAM227B CCDC106 LIMD2 DESI2 FBXO41 PARGP1 CNFN MAPRE2 RPS27A NUP88 MMAA CD83 HMGB2 EHMT1 DENND6B PLEKHG1 TRMT1L PCF11 NRF1 SCARNA2 SLC25A42 ESCO1
LOC283788 RECQL5 CGGBP1 CTC1 RAET1K CCDC136 SNORD96A MACO1 NAPSA LSM14A PDCD7 SNX31 CREB5 LOC100505549 ARMC10 BRK1 MT-TD DUSP28 RUMY4 BTF3 DNAJC12 TTC9C SIGLEC10 CUX1 ZNF782
SORL1 TRMT11 HYPK LOC100507258 SNHG6 GEMIN2P2 TAOK3 GUCD1 LINC00926 AFG1L CBL TRAF3IP2-AS1 MORF4L2-AS1 MT-TT GLIDR EEPD1 KIRREL2 POLR1D MSS51 SERF2 CFAP58 PJVK AIP RPLP2 CCT6A2P
RAB28 WDR11 LOC100291105 LOC100506083 LOC642361 HINT3 SLC25A41 SNORA53 CBLB ZNF808 SS18L2 PAXIP1-DT CSK ZNF561-AS1 SEPTIN1 EFCAB10 KYAT1 MGC16275 RNF19B TTC5 NEMP2 TIMM23B ZNF22 DLEU2 GAS5-AS1
CCDC13 FRAT1 PPIH ZNF519 TDG PAIP2B BARD1 DIS3L IL16 LOC732360 ELP3 NREP GPER1 LOC646021 SMC5-DT LYPLA1 CEP83-DT MAST2 ZNF439 INTS14 OSBPL11 ISG20 LINC00957 NUDT21 HDDC2
ZNF212 DEPTOR TOB1-AS1 MBTD1 TMEM253 A1BG CLCN6 GPLD1 TSN CORO1A ST6GAL1 LYRM9 KIAA1143 FAM133B RMI1 LOC344967 ZNF25 ZBTB44 RPS10P7 IFT80 ATP2B1-AS1 PA2G4P4 HAUS8 DYNLT2 TTC21A
NRIP2 LOC100507546 PCTP IQUB ABLIM2 WTAP RPL28 CNOT10 DNAJC27 LYRM7 UBTF LOC100506544 H2AZ2 LOC100506844 VAMP4 USP2-AS1 SMC6 SLC71A2 TRIM69 YPEL1 SEC14L1 MYO1G LOC100129148 LRIG1 SNORD19B
LOC100507501 GAB3 VRK1 SPDYA RPS12 PRO0611 CEP104 FAM78A OLMALINC SMIM8 HCLS1 RACK1 LOC286367 OPRL1 PDE6D ZNF107 CASD1 STARD4-AS1 LYN VPS37D RUBCN PEX1 MIR4517 TMEM256 RASSF2
NOB1 RADX HSH2D PAN3 RWDD4 LOC439994 BCDIN3D LOC100127974 BRIP1 SNORD45A ZNF138 SNX29 LRRC70 CLEC4A NCKAP1L DNAJC10 RBL2 VPS29 CCDC62 DOCK11 RPL23P8 TZMP1 PAPOLG MRPL42 BCL2L11
ADPRM C19orf38 ENTPD1-AS1 COA1 RPL23AP82 WHAMMP1 PPP5D1P RUFY3 ZNF202 SNORD6 RINT1 DPY19L2P2 TOMM20L C2orf76 CMA1 NOPCHAP1 BFSP2 ZNF555 RRN3P3 NACA DTD2 TEC UFL1 GIN1 CNOT8
PPP3CB GRK2 LOC100130856 EIF2D EIF3D FYTTD1 SEPTIN7 TRIM52-AS1 KMT2C C22orf39 LOC100506486 TSPAN33 ZNF22-AS1 GTF2IRD1P1 MRE11 ZNHIT3 SLX1A-SULT1A3 CARD8-AS1 SH3BGRL PIK3IP1 HCST SNORA44 PDE6G QSOX2 KGD4
KCTD20 BORCS6 FANCD2OS OSBPL10 NOP53 AKAP3 RAP1A KIAA1328 ANGEL2 FES SEPTIN6 ANXA2R LINC00265 MAP3K4 SNORD94 PDHB NBEA DNAAF2 SNORD36C SCARNA10 EXOC4 SUZ12 MAP4K1 NSMCE1 NOL9
ATOSA ZNF627 INTS15 KIF11 NEK8 POLR2M LEAP2 ZMAT3 LOC100653061 PGBD4 ACTR3 GMFG SOWAHD SAAL1 TNKS2-DT ARHGAP11B ACAP2 TCF4 SGO1 PCYOX1L GON7 SNORA16A PMS1 PAXBP1-AS1 ZNF397
STPG4 ZNF862 WDR19 ARMH1 ZCWPW1 OXA1L LOC100506248 SNORD15B UBR7 PARG NUTM2A-AS1 ATP5PB HNRNPA1P10 UBA3 SPOPL RNF138P1 LOC648771 TRIM9 EEF1E1-BLOC1S5 SYCE1L APAF1 NPAT MPHOSPH9 SHOX2 SNX13
ZNF792 IGF2BP3 TSLIG1 WAS ITGB1BP2 PTP4A2 ZNF669 DOP1A SNORA24 TRIM13 ZNF546 C12orf60 AKAP17A LIPT2 RPS11 MBNL3 TADA1 NUSAP1 PDCD4 ARPC2 RGS19 KATNAL2 ESCO2 SNORA65 VCPKMT
ZSCAN20 GABARAPL2 MKRN1 ARHGDIB MT-TV PIH1D2 AKAP7 WASHC4 BTG2 PLEKHO1 ZNF709 NOM1 LSM5 CBY3 AKAP19 LIPE WDR38 RPL36A STX18-AS1 FAM120C SHCBP1 BRCA2 TCEANC CHADL ARHGAP9
RPL41 PMCH SNHG32 LINC00662 SRSF8 KHDRBS1 HMGXB4 RPL29 STK40 DENND2D ZNF79 DNAJC9-AS1 TMEM116 ITGAE ZNF747 ZBTB49 CTAGE7P SPRYD7 MUSTN1 LIG4 LOC100506562 LONRF1 ALG1L2 PSIP1 RNF146
ZNF395 PHGDH RPL21 MTMR6 CTSH GMDS-DT CDK19 SP4 TIAL1 NSMAF BANP CCDC138 GGNBP2 SMG1P1 RPL4 TLR1 MYLK3 RPL7 PRIMPOL ESR2 PPIA CAMKMT SNORA13 ISY1-RAB43 HLA-L
SNORD51 CDNF ZNF691 GKAP1 PPP2R1B MIR1248 FAAHP1 E2F8 ZBED3-AS1 CDKL3 SIRT1 MIR4639 TRAF3IP2 PITPNA-AS1 GPATCH11 NPIPB3 ZMYM5 EFCAB5 CEP44 SH2B2 C21orf91-OT1 ZNF143 TNFRSF10A-DT ARPC5 CAB39L
C9orf72 FBXO33 MSL3 KRIT1 OCLM RNF32 TOMM7 RAD50 SH3BGR PMAIP1 TTC21B ZMYM6 CDC26 CBFB TMEM225B LYL1 LRRC57 LINC00847 LYPLAL1 NFYB ZNF557 SREK1 PPP1R3E CDCA7L ACTR2
CFAP97 LOC100506114 ATE1OSP AMZ2P1 KDM4C SNORD26 MIR637 LOC100506538 CKS2 RSBN1 SMIM11 ZBED8 ISY1 SUGCT EIF4H SRP54-AS1 TBCA TMEM69 ACTR8 ANP32E KDM7A-DT USP13 RPL32 CEP20 LOC401127
OXCT1 SNORA29 MBNL1 TEX56P C1orf162 MED30 FBXO43 SNORD50B TEX9 ZBED4 RP2 TAF12 RPSA PRORP FRA10AC1 PFKFB1 PFDN5 RCBTB2 LOC100507462 IPO5 ATP2A3 SNORA62 UBE2N FBXO11 ZNF652
ARPC3 FBXO4 H4C3 ZBTB2 ZNF836 ZNF425 ASPHD2 GPSM3 LCP1 TRIM22 SNORA75 ZNF563 C9orf85 RAD51 TCF3 ZNF2 BBS9 ADORA2A PSD4 ZNF684 MIF4GD ADORA2A-AS1 CLUL1 IMMP2L GTF2IRD1
BORCS5 RFXAP LINC00539 RPS17 CLNS1A SFI1 CARMIL2 DNAJC27-AS1 SMYD4 PAPSS1 LRP2BP MIR761 SPC25 AGER TPK1 FUT8-AS1 RPL19 LOH12CR2
